# Bipolar cells, Retina

Organism: Danio rerio
Source: singleCellBase
Tissue: Retina

Markers, PMID 33004674 (4):
cabp5a vsx2 bhlhe23 cabp5b

Papers: Gene regulatory networks controlling vertebrate retinal regeneration
